Organism: Homo sapiens
Source: DGIdb

Targets (5):
- EHMT2 (euchromatic histone lysine methyltransferase 2): DTC
- VDR (vitamin D receptor): DTC
- RGS4 (regulator of G protein signaling 4): DTC
- PAK1 (p21 (RAC1) activated kinase 1): inhibitor; GuideToPharmacology
- CBX1 (chromobox 1): DTC

Compound: IPA-3
